Organism: Mus musculus
Source: Gene Ontology annotations
Aspect: biological process
Evidence codes: IEA electronic annotation; ISO sequence orthology

Genes annotated directly (1):
- Ppp1r9b (protein phosphatase 1, regulatory subunit 9B): involved in, ISO; IEA

GO term: positive regulation of protein localization to actin cortical patch
Any process that activates or increases the frequency, rate or extent of protein localization to actin cortical patch.
Identifier: GO:1904372
Synonyms: positive regulation of protein localisation to actin cortical patch; up regulation of protein localisation to actin cortical patch; up regulation of protein localization to actin cortical patch; up-regulation of protein localisation to actin cortical patch; up-regulation of protein localization to actin cortical patch; upregulation of protein localisation to actin cortical patch
Parent terms: is a regulation of protein localization to actin cortical patch; is a positive regulation of protein localization to cell cortex
Regulates: positively regulates protein localization to actin cortical patch
